# NAT16

Organism: Homo sapiens
Source: miEAA, miRTarBase mature

microRNAs (4):
- hsa-miR-329-3p
- hsa-miR-362-3p
- hsa-miR-7108-3p
- hsa-miR-8485
